Organism: Mus musculus
Source: Gene Ontology annotations
Aspect: molecular function
Evidence codes: IEA electronic annotation; TAS traceable author statement

Genes annotated directly (3):
- Brs3: enables, IEA
- Grpr: enables, TAS PMID:11960700; IEA
- Nmbr: enables, IEA

GO term: bombesin receptor activity
Combining with bombesin to initiate a change in cell activity.
Identifier: GO:0004946
Parent terms: is a neuropeptide receptor activity
